Organism: Homo sapiens
Source: ChEA3 tissue library, upper GI
Content: genes co-expressed with the factor in samples of this tissue

Co-expressed genes (300):
EFHD2, MYH9, FLNB, CTSZ, ISY1-RAB43, MSN, BNIP3P11, PLAU, SLC39A1, VOPP1, OLR1, INHA, GAPDH, MMP14, NKX1-2, ADRA1B, MYOF, FN1, AC004231.7, KRT81, PSMD2, YTHDF1, SPANXD, MATN3, CYP2F2P,
RP11-500M8.7, TPM3, KRT18P28, ESX1, APH1A, RP5-850E9.3, PKM, RPN1, ITPRID2, TAGLN2, CAPRIN1, GARS1, EIF4G1, TMEFF1, ANXA2P1, TAFA3, PDIA3, RP11-402P6.12, AC011290.5, ATRN, TFRC, HDGF, HDLBP, RP4-730K3.3, ENO1,
PRPS1P2, LAMB3, KRT7, TPM4, KRT34, PRKDC, LCP1, POPDC3, KRT18, CTTN, SENP3-EIF4A1, AC090945.1, LRRN4, GANAB, NFKB2, ALDOA, ADRM1, CCT5, AL109923.1, FLII, LIMK2, ANKRD52, ADAR, NECAB2, PSPHP1,
APOBEC3B, CHRM4, CYP24A1, KRT87P, IRAK1, ARB2BP, PSAP, ARF3, HSP90B1, YWHAG, NFKB1, PKDREJ, TPD52L2, CDH3, CD44, KCTD5, ITGB4, SEC61A1, HSP90AB1, RP11-57B24.1, SEPTIN9, BIRC7, SH2D2A, AC002985.3, SH3BP4,
ANXA2, EIF5A, KREMEN2, OXCT2, LGALS3BP, LDHA, STIP1, GPR39, NSUN2, PPAN-P2RY11, RP11-598P20.3, CCT3, GJA3, TRRAP, ITGA3, MARS1, NACC1, KLK14, LPCAT1, G6PD, MYBL2, CCDC71, EIF4H, SPR, ELF4,
CCAR2, KRT85, FASN, CANX, TOMM34, ADGRG1, PAK6, THAP12P8, TRIO, P4HB, WNT8B, SRP9P1, DIAPH1, PIP5K1A, RP11-1223D19.5, MCM7, MYO1E, PLS3, VAV2, CARD11, SPANXA1, SPANXA2, RP11-390G14.1, IQGAP1, CTSB,
TP53TG5, RANGAP1, EGFR, CRYZP1, CS, RP11-529F4.1, AC018641.7, EIF3FP3, RPS6KA4, FSCN1, TSSK6, ENTPD6, SCD, DARS2, HSPE1P3, APP, C1QL4, CRYBB2, PFKFB3, TNFAIP2, CEP55, NOP2, SHMT2, AMTN, CHMP4B,
SLC9A3P2, HOXD11, STARD7, RP11-34P13.16, ULBP3, UBQLN1, KRT80, IL37, ACTR2, PRNP, PFN1, FOXM1, EEF1A2, TVP23C-CDRT4, NONO, HMGA1, GSR, EIF3B, SLC39A14, IARS1, SURF4, ARFGEF2, PPIAP9, ALX4, GOT2,
AGRN, HOXD13, UCN2, SSU72L5, KRT8P13, PFKP, RAPGEF1, SRXN1, TUBA4A, NEK2P4, DAG1, BCAP31, VAX2, PCNPP1, XRCC6, PIP4K2C, MAPKAPK2, SDC4, OAS3, CCNE1, SEC16A, ZFP57, GPRC5D, AP2B1, EHD4,
ILRUN, LIF, DOCK5, RP11-504G3.4, RCC2, DLST, IQCJ-SCHIP1, KRT8P14, TBC1D2, SNRNP200, RPN2, TMBIM6, EEF2, CDC25B, ACTB, ACLY, UBQLN4P1, ZNF280A, NUP188, ACTBP1, KRT8P3, MTOR, MYO1B, YBX1, VSTM5,
ADAM9, IL1A, POM121, AZIN1, KLK6, TIGD3, AEN, HSFX1, FERMT1, MAPRE1, UHMK1, EEF1A1P16, TLX1, LSM14B, RP11-73M18.2, SENP3, USP32P3, YBX1P2, TINAGL1, NUP205, SPANXC, COL17A1, NRG1, GEMIN8P4, CATSPER1,
GART, SSU72L2, CAP1, MT-CO1, B4GALT5, GTF2IP5, ZMYND15, HOXC9, CHCHD2P8, RP3-468K18.6, SLC25A5P5, KRT8P48, CCT7, NCAPD2, PRSS23, ATP5F1B, SRPRA, GDI2, PPP1R26, TRIP13, CALR, KRT9, PTPRF, SRC, ALG1L6P

Transcription factor: NFE2L3 (NFE2 like bZIP transcription factor 3)
